GO term: epithelial cilium movement involved in determination of left/right asymmetry
Species: Homo sapiens
Database: Gene Ontology annotations
Description: The movement of cilia of epithelial cells of the Left Right Organizer (LRO), also referred to as the node in mouse or the Kupffer's vesicle in zebrafish, resulting in the leftward fluid flow across the LRO and generation or transport of a signal which determines asymmetry in an organism's body plan with respect to the left and right halves.
Identifier: GO:0060287
Synonyms: cilium movement involved in determinationof L/R asymmetry
Parent terms: is a epithelial cilium movement involved in extracellular fluid movement; part of determination of left/right symmetry
Aspect: biological process
Evidence codes: IBA biological aspect of ancestor; IC inferred by curator; IEA electronic annotation; IMP mutant phenotype; ISS sequence or structural similarity

Genes annotated directly (10):
- CCDC39 (coiled-coil domain 39 molecular ruler complex subunit): involved in, IMP PMID:21131972; IBA
- CCDC40 (coiled-coil domain 40 molecular ruler complex subunit): involved in, IMP PMID:21131974; IBA
- CFAP53 (cilia and flagella associated protein 53): involved in, ISS
- DNAAF1 (dynein axonemal assembly factor 1): involved in, IC PMID:19944405
- DNAAF11 (dynein axonemal assembly factor 11): acts upstream of or within, ISS | involved in, IMP PMID:23122589; IEA
- DNAAF19 (dynein axonemal assembly factor 19): involved in, IC PMID:22581229
- NPHP3 (nephrocystin 3): involved in, IC
- ODAD4 (outer dynein arm docking complex subunit 4): involved in, IMP PMID:27486780; IEA
- OFD1 (OFD1 centriole and centriolar satellite protein): involved in, ISS; IEA
- RFX3 (regulatory factor X3): involved in, ISS; IEA
